# negative regulation of TOR signaling (GO:0032007)

Organism: Drosophila melanogaster
Source: FlyEnrichr library GO Biological Process 2018
Set type: genes annotated to a Gene Ontology biological process

Genes (21):
wrd, Nprl3, PRAS40, Iml1, Atg9, CG4629, Sik3, Rheb, Nprl2, Pten, ATPsynD, Sik2, Cul1, Tsc1, Rbf, slmb, Atg1, Sesn, AMPKalpha, Akt, gig
